Organism: Escherichia coli K-12 MG1655
Source: iModulonDB, dataset precise815
Method: independent component analysis of an RNA expression compendium
Expression variance explained: 0.07%

Member genes:
- ysaA (b3573): putative electron transport protein YsaA [Energy production and conversion]
- plaR (b3574): DNA-binding transcriptional repressor YiaJ [Transcription]
- yiaK (b3575): 2,3-diketo-L-gulonate reductase [Energy production and conversion]
- yiaL (b3576): DUF386 domain-containing protein YiaL [Carbohydrate transport and metabolism]
- yiaM (b3577): 2,3-diketo-L-gulonate:Na(+) symporter - membrane subunit [Carbohydrate transport and metabolism]
- yiaN (b3578): 2,3-diketo-L-gulonate:Na(+) symporter - membrane subunit [Inorganic ion transport and metabolism]
- yiaO (b3579): 2,3-diketo-L-gulonate:Na(+) symporter - periplasmic binding protein [Carbohydrate transport and metabolism]
- lyxK (b3580): L-xylulose kinase [Carbohydrate transport and metabolism]
- sgbH (b3581): 3-keto-L-gulonate-6-phosphate decarboxylase SgbH [Carbohydrate transport and metabolism]
- sgbU (b3582): putative L-xylulose 5-phosphate 3-epimerase [Carbohydrate transport and metabolism]
- sgbE (b3583): L-ribulose-5-phosphate 4-epimerase SgbE [Carbohydrate transport and metabolism]

iModulon: PlaR iModulon
Regulator: PlaR and IHF and Crp
Category: Carbon Metabolism
Overlap with the known regulon: precision 91%, recall 100%
